SRRM2-AS1
Homo sapiens, Enrichr library lncHUB lncRNA Co-Expression

Set type: genes whose expression correlates most with the named gene across public RNA-seq samples
Resource: https://amp.pharm.mssm.edu/lnchub/

Genes (100):
RGL2, C3orf62, NOXRED1, FLYWCH2, COQ7, SLC25A45, ZNF174, ZNF747, DNAAF8, MORN1, CCDC57, ENDOV, ANAPC2, CIAO3, NMRAL1, FOXA1, SPSB3, NME3, NUTM2A, NPIPB7, ATRIP, LRRC56, PNKP, TMEM210, H2AJ,
ZNF785, C19orf18, PHKG2, DALRD3, ANKMY1, RABEP2, METTL25B, ZNF839, VMAC, ZNF500, C20orf96, LENG9, ZBTB48, INTS3, COQ4, NECAB3, ZNF444, COG7, ZNF692, NPRL2, TTC6, INO80B-WBP1, MLPH, ZFTRAF1, ZNF75A,
ARFIP2, SPDEF, DUSP28, PAGR1, QTGAL, CSAD, UNKL, ERMARD, ZNF814, SYNE4, CREB3L4, D2HGDH, E4F1, HEXD, NME4, NSMCE1, CFAP119, ZNF446, EME2, HEMK1, ZNF497, EFCAB12, NUTM2B, REXO5, COQ6,
C19orf48P, OGFOD2, PNPLA7, BCDIN3D, H2AC18, CCDC159, KLHDC9, NDUFV3, CERS4, WBP1, H2AC19, FAAH, MESP1, WDR73, STKLD1, TIGD6, ROGDI, CCDC125, KDM4B, THTPA, PTOV1, MZF1, POLN, C2orf92, CDAN1
